gastrointestinal system disease
Homo sapiens, DISEASES (Jensen lab), knowledge channel; confidence from 1 to 5

A disease of anatomical entity that is located in the gastrointestinal tract.

Identifier: DOID:77
Synonyms: alimentary system disease; Cholera Infantum; digestive system disease; digestive system diseases; digestive system disorder; Functional Gastrointestinal Disorder
Parent terms: is a disease of anatomical entity
Child terms with annotated genes: autoimmune disease of gastrointestinal tract (8); diarrhea (3); gastroenteritis (21); pancreas disease (17); hepatobiliary disease (91); mouth disease (65); intestinal disease (83); esophageal disease (7); stomach disease (7); Gastrointestinal Motility Disorders (3); Digestive System Abnormalities (22); Digestive System Neoplasms (52); Gastrointestinal Neoplasms (52); Digestive System Fistula (3)

Genes annotated directly (2):
- SAA1 (serum amyloid A1): confidence 3, AmyCo
- SAA2 (serum amyloid A2): confidence 3, AmyCo

Genes annotated directly: confidence 5, MedlinePlus | confidence 4, UniProtKB-KW (29):
- AMTN (amelotin)
- DLX3 (distal-less homeobox 3)
- FAM20A (FAM20A golgi associated secretory pathway pseudokinase)
- GDNF (glial cell derived neurotrophic factor)
- MMP20 (matrix metallopeptidase 20)
- ENAM (enamelin)
- SP6 (Sp6 transcription factor)
- NR1H4 (nuclear receptor subfamily 1 group H member 4)
- EDN3 (endothelin 3)
- SOX10 (SRY-box transcription factor 10)
- LAMB3 (laminin subunit beta 3)
- AMELX (amelogenin X-linked)
- MYO5B (myosin VB)
- KLK4 (kallikrein related peptidase 4)
- NRTN (neurturin)
- ABCB4 (ATP binding cassette subfamily B member 4)
- ATP8B1 (ATPase phospholipid transporting 8B1)
- GPR68 (G protein-coupled receptor 68)
- RELT (RELT TNF receptor)
- ODAPH (odontogenesis associated phosphoprotein)
- RET (ret proto-oncogene)
- AMBN (ameloblastin)
- WDR72 (WD repeat domain 72)
- SACK1H (scaffolding CK1 anchoring protein H)
- ABCB11 (ATP binding cassette subfamily B member 11)
- EDNRB (endothelin receptor type B)
- SLC24A4 (solute carrier family 24 member 4)
- ACP4 (acid phosphatase 4)
- ITGB6 (integrin subunit beta 6)

Genes annotated directly: confidence 5, MedlinePlus (96):
- ABCA2 (ATP binding cassette subfamily A member 2)
- ABCB1 (ATP binding cassette subfamily B member 1)
- ABCC2 (ATP binding cassette subfamily C member 2)
- ABCG5 (ATP binding cassette subfamily G member 5)
- ABCG8 (ATP binding cassette subfamily G member 8)
- ACTG2 (actin gamma 2, smooth muscle)
- APC (APC regulator of Wnt signaling pathway)
- APOC3 (apolipoprotein C3)
- ARAF (A-Raf proto-oncogene, serine/threonine kinase)
- ARHGAP6 (Rho GTPase activating protein 6)
- ARID1A (AT-rich interaction domain 1A)
- ATG16L1 (autophagy related 16 like 1)
- BAP1 (BRCA1 associated deubiquitinase 1)
- BMPR1A (bone morphogenetic protein receptor type 1A)
- BRAF (B-Raf proto-oncogene, serine/threonine kinase)
- BRCA1 (BRCA1 DNA repair associated)
- BRCA2 (BRCA2 DNA repair associated)
- CDH1 (cadherin 1)
- CDK6 (cyclin dependent kinase 6)
- COL17A1 (collagen type XVII alpha 1 chain)
- COL7A1 (collagen type VII alpha 1 chain)
- CTNNA1 (catenin alpha 1)
- DSPP (dentin sialophosphoprotein)
- EGFR (epidermal growth factor receptor)
- ERBB3 (erb-b2 receptor tyrosine kinase 3)
- FGFR2 (fibroblast growth factor receptor 2)
- FLNA (filamin A)
- GCKR (glucokinase regulator)
- GNAS (GNAS complex locus)
- HLA-DQA1 (major histocompatibility complex, class II, DQ alpha 1)
- HLA-DQB1 (major histocompatibility complex, class II, DQ beta 1)
- HLA-DRB1 (major histocompatibility complex, class II, DR beta 1)
- IDH1 (isocitrate dehydrogenase (NADP(+)) 1)
- IDH2 (isocitrate dehydrogenase (NADP(+)) 2)
- IL10 (interleukin 10)
- IL10RA (interleukin 10 receptor subunit alpha)
- IL10RB (interleukin 10 receptor subunit beta)
- IL12B (interleukin 12B)
- IL23R (interleukin 23 receptor)
- IRF5 (interferon regulatory factor 5)
- IRGM (immunity related GTPase M)
- JAG1 (jagged canonical Notch ligand 1)
- JAK2 (Janus kinase 2)
- KIT (KIT proto-oncogene, receptor tyrosine kinase)
- KLF14 (KLF transcription factor 14)
- KMT2C (lysine methyltransferase 2C)
- KRAS (KRas proto-oncogene, GTPase)
- LAMA2 (laminin subunit alpha 2)
- LAMA3 (laminin subunit alpha 3)
- LAMC2 (laminin subunit gamma 2)
- LMOD1 (leiomodin 1)
- LRRK2 (leucine rich repeat kinase 2)
- MBOAT7 (membrane bound acylglycerophosphatidylinositol O-acyltransferase MBOAT7)
- MET (MET proto-oncogene, receptor tyrosine kinase)
- MUC2 (mucin 2, oligomeric mucus/gel-forming)
- MUTYH (mutY DNA glycosylase)
- MYH11 (myosin heavy chain 11)
- MYLK (myosin light chain kinase)
- NDC80 (NDC80 kinetochore complex component)
- NF1 (neurofibromin 1)
- NOD2 (nucleotide binding oligomerization domain containing 2)
- NOTCH2 (notch receptor 2)
- NRAS (NRAS proto-oncogene, GTPase)
- NRG1 (neuregulin 1)
- NRG3 (neuregulin 3)
- PBRM1 (polybromo 1)
- PCDHA13 (protocadherin alpha 13)
- PDGFRA (platelet derived growth factor receptor alpha)
- PEG3 (paternally expressed 3)
- PIK3CA (phosphatidylinositol-4,5-bisphosphate 3-kinase catalytic subunit alpha)
- PNPLA3 (patatin like domain 3, 1-acylglycerol-3-phosphate O-acyltransferase)
- PTEN (phosphatase and tensin homolog)
- PTPN2 (protein tyrosine phosphatase non-receptor type 2)
- PTPN3 (protein tyrosine phosphatase non-receptor type 3)
- RADIL (Rap associating with DIL domain)
- RB1 (RB transcriptional corepressor 1)
- RNF43 (ring finger protein 43)
- ROBO2 (roundabout guidance receptor 2)
- SDHA (succinate dehydrogenase complex flavoprotein subunit A)
- SDHB (succinate dehydrogenase complex iron sulfur subunit B)
- SDHC (succinate dehydrogenase complex subunit C)
- SDHD (succinate dehydrogenase complex subunit D)
- SEMA3C (semaphorin 3C)
- SEMA3D (semaphorin 3D)
- SLC22A4 (solute carrier family 22 member 4)
- SLC22A5 (solute carrier family 22 member 5)
- SMAD4 (SMAD family member 4)
- STAT3 (signal transducer and activator of transcription 3)
- STK11 (serine/threonine kinase 11)
- STX3 (syntaxin 3)
- TERT (telomerase reverse transcriptase)
- TM6SF2 (transmembrane 6 superfamily member 2)
- TP53 (tumor protein p53)
- TRIB1 (tribbles pseudokinase 1)
- TSC1 (TSC complex subunit 1)
- TYK2 (tyrosine kinase 2)

Genes annotated directly: confidence 4, UniProtKB-KW (25):
AKR1D1, AMACR, CNNM4, CYP7B1, ECE1, HSD3B7, KIF12, KIFBP, L1CAM, LTBP3, PEX1, PEX6, PSKH1, ROGDI, SEMA7A, SLC10A7, SLC13A5, SLC25A13, SLC51A, TJP2, USP53, VPS33B, VPS50, ZEB2, ZFYVE19

Further genes annotated to more specific terms (109):
AAAS AADAC ABCB7 ABCC8 ALX4 ANK1 ANKRD11 ATP7B B3GLCT BCS1L CASK CBS CFTR COL2A1 CPT1A CTNND1 DGUOK DNAJC21 EDA EDAR EDARADD EFL1 EPB42 EPCAM EVC
EVC2 FERMT1 FGF10 FGFR3 FLNB FOXP3 GATA4 GCK GFM1 GJA1 GLUD1 GMPPA GRHL3 HADH HLA-B HNF1A HNF4A HSPG2 IKBKG IRF6 KCNJ11 LCT LRP2 MCM6 MED12
MID1 MIR17HG MLH1 MLH3 MMADHC MPV17 MSH2 MSH6 MSX2 MTHFR MTR MTRR MYCN NFKBIA NOTCH3 PEX10 PEX11B PEX12 PEX13 PEX14 PEX16 PEX19 PEX2 PEX26 PEX3
PEX5 PMS1 PMS2 POLG POLR3A POLR3B PRNP PYGL RMRP RRM2B SALL1 SAR1B SBDS SERPINA1 SGO1 SLC16A1 SLC46A1 SLC4A1 SOX2 SP110 SPECC1L SPTA1 SPTB SRP54 STAC3
TGFBR2 TP63 TRAPPC11 TTR TXNL4A UCP2 UPF3B WNT10A ZFPM2
